Compound: paroxetine
Species: Homo sapiens
Database: Probes & Drugs

Targets (20):
- ADRA1A (adrenoceptor alpha 1A): biochemical pActivity 5.56
- ADRA2A (adrenoceptor alpha 2A): biochemical pActivity 5.41
- ADRA2C (adrenoceptor alpha 2C): biochemical pActivity 5.05
- CHRM1 (cholinergic receptor muscarinic 1): biochemical pActivity 6.83
- CHRM2 (cholinergic receptor muscarinic 2): biochemical pActivity 6.72
- CHRM3 (cholinergic receptor muscarinic 3): biochemical pActivity 7.1
- CHRM4 (cholinergic receptor muscarinic 4): biochemical pActivity 6.49
- CHRM5 (cholinergic receptor muscarinic 5): biochemical pActivity 6.19
- CYP2D6 (cytochrome P450 family 2 subfamily D member 6 (gene/pseudogene)): biochemical pActivity 5.51
- CYP3A4 (cytochrome P450 family 3 subfamily A member 4): biochemical pActivity 4.7
- HTR2A (5-hydroxytryptamine receptor 2A): biochemical pActivity 5.23
- HTR3A (5-hydroxytryptamine receptor 3A): biochemical pActivity 5.58
- KCNH2 (potassium voltage-gated channel subfamily H member 2): biochemical pActivity 5.27
- KMT2A (lysine methyltransferase 2A): biochemical pActivity 4.8
- MEN1 (menin 1): biochemical pActivity 4.8
- P2RX4 (purinergic receptor P2X 4): biochemical pActivity 5.4
- SLC6A2 (solute carrier family 6 member 2): biochemical pActivity 6.96
- SLC6A3 (solute carrier family 6 member 3): biochemical pActivity 6.36
- SLC6A4 (solute carrier family 6 member 4): biochemical pActivity 9.68
- TGR: biochemical pActivity 4.25
